Set: Paroxysmal Hypertension
Species: Homo sapiens
Database: Harmonizome dataset DisGeNET Gene-Disease Associations
Link: https://www.disgenet.org/browser/0/1/0/C0221154
Set type: disease
Association: gene-disease associations curated from genetic association studies
Measurement: genetic association by data aggregation from genome-wide association and other genetic association studies

Genes (9):
- GDNF (glial cell derived neurotrophic factor)
- KIF1B (kinesin family member 1B)
- MAX (MYC associated transcriptional regulator X)
- RET (ret proto-oncogene)
- SDHB (succinate dehydrogenase complex iron sulfur subunit B)
- SDHD (succinate dehydrogenase complex subunit D)
- SMUG1 (single-strand-selective monofunctional uracil-DNA glycosylase 1)
- TMEM127 (transmembrane protein 127)
- VHL (von Hippel-Lindau tumor suppressor)
